PMC4519426 F5
Homo sapiens, Enrichr library PFOCR Pathways 2023

Study: PMC4519426
Set type: genes read from a pathway figure of a published paper
Resource: https://pfocr.wikipathways.org/

Genes (51):
- ADAM17 (ADAM metallopeptidase domain 17)
- ATF2 (activating transcription factor 2)
- CAT (catalase)
- CD44 (CD44 molecule (IN blood group))
- CUL1 (cullin 1)
- DAB2 (DAB adaptor protein 2)
- DEK (DEK proto-oncogene)
- DLL1 (delta like canonical Notch ligand 1)
- DLL3 (delta like canonical Notch ligand 3)
- E2F1 (E2F transcription factor 1)
- EPAS1 (endothelial PAS domain protein 1)
- ETFA (electron transfer flavoprotein subunit alpha)
- FRZB (frizzled related protein)
- FURIN (furin, paired basic amino acid cleaving enzyme)
- FZD1 (frizzled class receptor 1)
- FZD8 (frizzled class receptor 8)
- GATA3 (GATA binding protein 3)
- GATA4 (GATA binding protein 4)
- GRB2 (growth factor receptor bound protein 2)
- HBEGF (heparin binding EGF like growth factor)
- HDAC2 (histone deacetylase 2)
- HES7 (hes family bHLH transcription factor 7)
- HEYL (hes related family bHLH transcription factor with YRPW motif like)
- HRAS (HRas proto-oncogene, GTPase)
- LNX2 (ligand of numb-protein X 2)
- MAP2 (microtubule associated protein 2)
- MAP3K1 (mitogen-activated protein kinase kinase kinase 1)
- MIB2 (MIB E3 ubiquitin protein ligase 2)
- MPDZ (multiple PDZ domain crumbs cell polarity complex component)
- NFKB1 (nuclear factor kappa B subunit 1)
- NOTCH1 (notch receptor 1)
- NOTCH2 (notch receptor 2)
- NUMB (NUMB endocytic adaptor protein)
- NUMBL (NUMB like endocytic adaptor protein)
- PCNA (proliferating cell nuclear antigen)
- PTCRA (pre T cell antigen receptor alpha)
- PTEN (phosphatase and tensin homolog)
- RBX1 (ring-box 1)
- RBX1-PS
- RICTOR (RPTOR independent companion of MTOR complex 2)
- SFRP2 (secreted frizzled related protein 2)
- SKP2 (S-phase kinase associated protein 2)
- SMAD2 (SMAD family member 2)
- SMAD3 (SMAD family member 3)
- SMAD4 (SMAD family member 4)
- SMURF2 (SMAD specific E3 ubiquitin protein ligase 2)
- SPEN (spen family transcriptional repressor)
- SRR (serine racemase)
- TGFA (transforming growth factor alpha)
- WNT3A (Wnt family member 3A)
- WNT7B (Wnt family member 7B)
